# increased nucleosome occupancy at transcription start site

Organism: Schizosaccharomyces pombe
Source: PomBase single-locus phenotype annotations

A cellular process phenotype observed in the vegetative growth phase of the life cycle in which nucleosome occupancy is higher than normal at transcription start sites. Nucleosome occupancy measures the tendency for DNA in a given region to be packaged into nucleosomes.

Genes whose perturbation gives this phenotype (4):
- dbl2 (DNA recombination protein Dbl2): dbl2delta (deletion, Other) PMID:33511417
- hrp1 (CENP-A chaperone, CHD family Hrp1): hrp1delta (deletion, Other) PMID:17510629
- hrp3 (CHD family chromatin remodeller Hrp3): hrp3delta (deletion, Other) PMID:17510629
- nap1 (histone H2A-H2B chaperone Nap1): nap1delta (deletion, Other) PMID:17510629

Identifier: FYPO:0007656
Synonyms: increased nucleosome occupancy at transcription start site during vegetative growth; increased nucleosome occupancy at TSS
Parent terms: is a increased nucleosome occupancy
